Organism: Homo sapiens
Source: miEAA, miRTarBase mature

microRNAs (9):
hsa-miR-1226-3p, hsa-miR-124-3p, hsa-miR-125b-5p, hsa-miR-145-5p, hsa-miR-21-5p, hsa-miR-29a-3p, hsa-miR-330-5p, hsa-miR-335-5p, hsa-miR-455-3p

microRNA set: MUC1
